pyrophosphatase activity (GO:0016462)
Mus musculus, miEAA, GO Annotations indirect mature

microRNAs (1):
mmu-miR-122-5p
